# establishment of cell polarity

Organism: Aspergillus nidulans FGSC A4
Source: Gene Ontology annotations
Aspect: biological process
Evidence codes: IBA biological aspect of ancestor; IEA electronic annotation; IGI genetic interaction; IMP mutant phenotype

The specification and formation of anisotropic intracellular organization or cell growth patterns.

Genes annotated directly (12):
- lcbA (serine C-palmitoyltransferase LCB1): acts upstream of or within, IMP PMID:11509663
- pre9 (proteasome core particle subunit alpha 3): acts upstream of or within, IGI with AspGD:ASPL0000013276 PMID:17238925
- cdc42 (Rho family GTPase cdc42): involved in, IBA; IEA
- bimG: acts upstream of or within, IMP PMID:2544297
- ANIA_00988 (protein lkh1): acts upstream of or within, IMP PMID:23516554
- ANIA_04991 (inositol phosphorylceramide synthase aurA): acts upstream of or within, IMP PMID:11509663
- cbf5 (pseudouridine synthase swoC): acts upstream of or within, IMP PMID:9927451
- ANIA_05973 (serine/threonine protein kinase pkcB): acts upstream of or within, IMP PMID:23472095
- ANIA_03062 (protein pcpA): acts upstream of or within, IMP PMID:23087372
- pre6 (proteasome core particle subunit alpha 4): acts upstream of or within, IGI with AspGD:ASPL0000013276 PMID:17238925
- mesA: involved in, IBA | acts upstream of or within, IMP PMID:15155805
- swoF: acts upstream of or within, IMP PMID:12455958; IMP PMID:9927451

Genes annotated directly: involved in, IEA (4):
acnA ANIA_08183 ANIA_07030 sepA

Genes annotated directly: involved in, IBA (5):
ANIA_01324, ANIA_03815, ANIA_04169, ANIA_05592, ANIA_07041

Further genes annotated to more specific terms (8):
- ANIA_04685 (putative RAS small monomeric GTPase (Rsr1))
- ste20
- nudE
- ubx1
- ANIA_04369 (guanine nucleotide exchange factor)
- nudF (dynein regulator nudF)
- ANIA_06323 (protein nudM)
- kin1 (protein kin1)

Identifier: GO:0030010
Synonyms: cell polarization
Parent terms: is a establishment or maintenance of cell polarity
Child terms with annotated genes: cellular bud site selection (3); establishment of spindle orientation (4); establishment of bipolar cell polarity (1)
